Organism: Homo sapiens
Source: Enrichr library BioPlex 2017
Set type: proteins that physically interact with the named protein or belong to its complex
Resource: http://bioplex.hms.harvard.edu/

Genes (17):
ZNF263, ZSCAN20, SETDB2, NXF2, TRIM28, ZNF707, ZNF483, CACNG5, ZNF324B, ZNF232, CCDC6, APP, SYT12, ZNF396, ZNF71, NDEL1, ZNF169

Gene set: ZNF445
